thiamine salvage III
Homo sapiens, Biocyc, Enrichment Map gene sets

Identifier: PWY-6898

Genes (1):
- TPK1 (thiamin pyrophosphokinase 1)
